Organism: Homo sapiens
Source: miEAA, GO Annotations indirect mature

microRNAs (50):
hsa-miR-3177-5p, hsa-miR-373-3p, hsa-miR-10a-5p, hsa-miR-3157-3p, hsa-miR-26b-5p, hsa-miR-143-3p, hsa-miR-6088, hsa-miR-944, hsa-miR-7852-3p, hsa-miR-18b-3p, hsa-miR-4725-5p, hsa-miR-372-3p, hsa-miR-192-5p, hsa-miR-519b-3p, hsa-miR-374b-5p, hsa-miR-520d-3p, hsa-miR-520c-3p, hsa-miR-215-5p, hsa-miR-519d-3p, hsa-miR-874-3p, hsa-miR-106b-5p, hsa-miR-302c-3p, hsa-miR-34a-5p, hsa-miR-4770, hsa-miR-20b-5p,
hsa-miR-4708-5p, hsa-miR-590-3p, hsa-miR-16-5p, hsa-miR-519a-3p, hsa-miR-520a-3p, hsa-miR-302d-3p, hsa-miR-3171, hsa-miR-20a-5p, hsa-miR-4691-3p, hsa-miR-4703-3p, hsa-miR-302a-3p, hsa-miR-17-5p, hsa-miR-302b-3p, hsa-miR-219b-3p, hsa-miR-520b-3p, hsa-miR-101-5p, hsa-miR-93-5p, hsa-miR-484, hsa-miR-512-3p, hsa-miR-10b-5p, hsa-miR-302e, hsa-miR-520e-3p, hsa-miR-130b-3p, hsa-miR-519c-3p, hsa-miR-494-3p

microRNA set: UMP kinase activity (GO:0033862)
